Organism: Danio rerio
Source: Alliance of Genome Resources disease annotations (part 2 of 2)
Evidence codes: IEA electronic annotation

Associated genes, continued:
- insrb: implicated via orthology, IEA based on INSR (Hsa)
- itgam.2: marker via orthology, IEA based on ITGAM (Hsa)
- itih3b.1: marker via orthology, IEA based on Itih4 (Rno)
- itpr1a: implicated via orthology, IEA based on Itpr (Dme)
- itpr1b: implicated via orthology, IEA based on Itpr (Dme)
- itpr2: implicated via orthology, IEA based on Itpr (Dme)
- itpr3: implicated via orthology, IEA based on Itpr (Dme)
- jak2a (Janus kinase 2a): marker via orthology, IEA based on JAK2 (Hsa), Jak2 (Rno)
- jak2b: marker via orthology, IEA based on JAK2 (Hsa), Jak2 (Rno)
- jupa: implicated via orthology, IEA based on arm (Dme)
- jupb: implicated via orthology, IEA based on arm (Dme)
- kat5a: implicated via orthology, IEA based on mys-1 (Cel)
- kat5b: implicated via orthology, IEA based on mys-1 (Cel)
- klf1: implicated via orthology, IEA based on klf-3 (Cel)
- lcn15: marker via orthology, IEA based on Lcn2 (Rno)
- lef1: implicated via orthology, IEA based on pop-1 (Cel)
- lepa: marker via orthology, IEA based on LEP (Hsa), Lep (Rno) | implicated via orthology, IEA based on LEP (Hsa), Lep (Mmu), Lep (Rno)
- lepb: implicated via orthology, IEA based on LEP (Hsa), Lep (Mmu) | marker via orthology, IEA based on LEP (Hsa)
- lepr: implicated via orthology, IEA based on Lepr (Rno); IEA based on LEPR (Hsa), Lepr (Mmu), Lepr (Rno); IEA based on LEPR (Hsa)
- lipca: implicated via orthology, IEA based on Lipc (Rno) | marker via orthology, IEA based on LIPC (Hsa)
- lipea: marker via orthology, IEA based on Lipe (Rno)
- lipeb: marker via orthology, IEA based on Lipe (Rno)
- lipg: marker via orthology, IEA based on LIPG (Hsa)
- lpin1b: implicated via orthology, IEA based on lpin-1 (Cel)
- lpin2: implicated via orthology, IEA based on lpin-1 (Cel)
- lpla (lipoprotein lipase a): marker via orthology, IEA based on Lpl (Rno)
- m17: implicated via orthology, IEA based on CNTF (Hsa)
- mapk1: marker via orthology, IEA based on MAPK1 (Hsa)
- mapk3 (mitogen-activated protein kinase 3): marker via orthology, IEA based on MAPK3 (Hsa)
- maptb: implicated via orthology, IEA based on Mapt (Rno)
- mbl2: implicated via orthology, IEA based on MBL2 (Hsa)
- mc3r: implicated via orthology, IEA based on MC3R (Hsa); IEA based on MC3R (Hsa), Mc3r (Mmu)
- mc4r: marker via orthology, IEA based on Mc4r (Rno) | implicated via orthology, IEA based on MC4R (Hsa), Mc4r (Mmu), Mc4r (Rno)
- mchr1a: marker via orthology, IEA based on Mchr1 (Rno)
- mchr1b: marker via orthology, IEA based on Mchr1 (Rno)
- med12: implicated via orthology, IEA based on kto (Dme)
- med13b: implicated via orthology, IEA based on skd (Dme)
- mfn2: marker via orthology, IEA based on MFN2 (Hsa), Mfn2 (Rno)
- mhc1uba: implicated via orthology, IEA based on HFE (Hsa) | marker via orthology, IEA based on AZGP1 (Hsa), Azgp1 (Rno)
- mhc1uma: marker via orthology, IEA based on AZGP1 (Hsa) | implicated via orthology, IEA based on HFE (Hsa)
- mhc1zba: implicated via orthology, IEA based on HFE (Hsa) | marker via orthology, IEA based on AZGP1 (Hsa)
- mhc1zca: marker via orthology, IEA based on AZGP1 (Hsa) | implicated via orthology, IEA based on HFE (Hsa)
- mhc1zda: marker via orthology, IEA based on AZGP1 (Hsa) | implicated via orthology, IEA based on HFE (Hsa)
- mhc1zea: implicated via orthology, IEA based on HFE (Hsa) | marker via orthology, IEA based on AZGP1 (Hsa)
- mhc1zfa: marker via orthology, IEA based on AZGP1 (Hsa) | implicated via orthology, IEA based on HFE (Hsa)
- mhc1zja: implicated via orthology, IEA based on HFE (Hsa) | marker via orthology, IEA based on AZGP1 (Hsa)
- mif: marker via orthology, IEA based on MIF (Hsa)
- mir223: marker via orthology, IEA based on MIR223 (Hsa)
- mkks: implicated via orthology, IEA based on MKKS (Hsa), Mkks (Mmu)
- mmp9: marker via orthology, IEA based on MMP9 (Hsa)
- mt-nd1: implicated via orthology, IEA based on MT-ND1 (Hsa)
- mtor: marker via orthology, IEA based on Mtor (Rno)
- mttp: implicated via orthology, IEA based on MTTP (Hsa)
- myca: marker via orthology, IEA based on Myc (Rno)
- mycb: marker via orthology, IEA based on Myc (Rno)
- myod1: marker via orthology, IEA based on Myod1 (Rno)
- myog: marker via orthology, IEA based on Myog (Rno)
- nampt1: marker via orthology, IEA based on NAMPT (Hsa)
- nampt2: marker via orthology, IEA based on NAMPT (Hsa)
- nampt3.1: marker via orthology, IEA based on NAMPT (Hsa)
- nampt3.2: marker via orthology, IEA based on NAMPT (Hsa)
- nampt4.1: marker via orthology, IEA based on NAMPT (Hsa)
- ncf2: marker via orthology, IEA based on Ncf2 (Rno)
- ncoa1: implicated via orthology, IEA based on Ncoa1 (Mmu)
- ncoa3: implicated via orthology, IEA based on NCOA3 (Hsa)
- ndufb6: marker via orthology, IEA based on Ndufb6 (Rno)
- neil1: implicated via orthology, IEA based on Neil1 (Mmu)
- neurod1: marker via orthology, IEA based on NEUROD1 (Hsa)
- nfe2l2a: marker via orthology, IEA based on NFE2L2 (Hsa)
- nfe2l2b: marker via orthology, IEA based on NFE2L2 (Hsa)
- nkx6-1: implicated via orthology, IEA based on HGTX (Dme)
- nmba (neuromedin Ba): implicated via orthology, IEA based on NMB (Hsa) | marker via orthology, IEA based on Nmb (Rno)
- nmbb (neuromedin Bb): implicated via orthology, IEA based on NMB (Hsa) | marker via orthology, IEA based on Nmb (Rno)
- nmu: implicated via orthology, IEA based on NMU (Hsa); IEA based on Nmu (Rno)
- nmur1a: implicated via orthology, IEA based on PK1-R (Dme)
- nmur1b (neuromedin U receptor 1b): implicated via orthology, IEA based on PK1-R (Dme)
- nnt: marker via orthology, IEA based on Nnt (Rno)
- nnt2: marker via orthology, IEA based on Nnt (Rno)
- nos1: marker via orthology, IEA based on Nos1 (Rno)
- nos2a: marker via orthology, IEA based on NOS2 (Hsa)
- nos2b (nitric oxide synthase 2b, inducible): marker via orthology, IEA based on NOS2 (Hsa)
- notch1a: implicated via orthology, IEA based on glp-1 (Cel)
- notch1b: implicated via orthology, IEA based on glp-1 (Cel)
- notch3: implicated via orthology, IEA based on glp-1 (Cel)
- nppa: marker via orthology, IEA based on NPPA (Hsa)
- nppb: implicated via orthology, IEA based on NPPB (Hsa)
- npy: marker via orthology, IEA based on Npy (Rno)
- npy1r: implicated via orthology, IEA based on Npy1r (Mmu) | marker via orthology, IEA based on Npy1r (Rno)
- npy2r (neuropeptide Y receptor Y2): implicated via orthology, IEA based on NPY2R (Hsa)
- npy2rl: implicated via orthology, IEA based on NPY2R (Hsa)
- nr0b2a: implicated via orthology, IEA based on NR0B2 (Hsa)
- nr0b2b: implicated via orthology, IEA based on NR0B2 (Hsa)
- nr1h3: implicated via orthology, IEA based on NR1H3 (Hsa)
- nr1h4: marker via orthology, IEA based on Nr1h4 (Rno)
- nr3c1: implicated via orthology, IEA based on NR3C1 (Hsa), Nr3c1 (Rno)
- nr3c2: marker via orthology, IEA based on Nr3c2 (Rno)
- nrf1: marker via orthology, IEA based on Nrf1 (Rno)
- nt5c2a: implicated via orthology, IEA based on ntfc-1 (Cel)
- nt5c2b: implicated via orthology, IEA based on ntfc-1 (Cel)
- nt5c2l1: implicated via orthology, IEA based on ntfc-1 (Cel)
- ntrk2a: implicated via orthology, IEA based on NTRK2 (Hsa)
- ntrk2b: implicated via orthology, IEA based on NTRK2 (Hsa)
- nts: implicated via orthology, IEA based on NTS (Hsa)
- nucb2a: marker via orthology, IEA based on Nucb2 (Rno)
- nucb2b: marker via orthology, IEA based on Nucb2 (Rno)
- olfm4.1: implicated via orthology, IEA based on OLFM4 (Hsa)
- olfm4.2: implicated via orthology, IEA based on OLFM4 (Hsa)
- oprm1: implicated via orthology, IEA based on OPRM1 (Hsa)
- oxct1a: marker via orthology, IEA based on Oxct1 (Rno)
- oxct1b (3-oxoacid CoA transferase 1b): marker via orthology, IEA based on Oxct1 (Rno)
- pcsk1 (proprotein convertase subtilisin/kexin type 1): implicated via orthology, IEA based on PCSK1 (Hsa), Pcsk1 (Mmu)
- pde3a (phosphodiesterase 3A, cGMP-inhibited): marker via orthology, IEA based on Pde3a (Rno)
- pdp1: implicated via orthology, IEA based on PDP1 (Hsa)
- pdx1: marker via orthology, IEA based on PDX1 (Hsa)
- pgfa: marker via orthology, IEA based on PGF (Hsa)
- pgfb: marker via orthology, IEA based on PGF (Hsa)
- pgr: implicated via orthology, IEA based on PGR (Hsa)
- pik3r1: marker via orthology, IEA based on Pik3r1 (Rno)
- plat: marker via orthology, IEA based on PLAT (Hsa)
- plcb1 (phospholipase C beta 1): implicated via orthology, IEA based on Plc21C (Dme)
- plcb1l: implicated via orthology, IEA based on Plc21C (Dme)
- plcb2: implicated via orthology, IEA based on Plc21C (Dme)
- plin1: implicated via orthology, IEA based on Lsd2 (Dme); IEA based on PLIN1 (Hsa)
- plin3: implicated via orthology, IEA based on Lsd1 (Dme), Lsd2 (Dme)
- plin6: implicated via orthology, IEA based on Lsd2 (Dme)
- plscr3a: implicated via orthology, IEA based on Plscr3 (Mmu)
- plscr3b: implicated via orthology, IEA based on Plscr3 (Mmu)
- plxnb1a: implicated via orthology, IEA based on PlexB (Dme)
- plxnb1b: implicated via orthology, IEA based on PlexB (Dme)
- plxnb2a.1: implicated via orthology, IEA based on PlexB (Dme)
- plxnb2b: implicated via orthology, IEA based on PlexB (Dme)
- plxnb3 (plexin B3): implicated via orthology, IEA based on PlexB (Dme)
- plxnd1: implicated via orthology, IEA based on PlexB (Dme)
- pmch: marker via orthology, IEA based on Pmch (Rno)
- pmchl: marker via orthology, IEA based on Pmch (Rno)
- pnpla3: marker via orthology, IEA based on Pnpla3 (Rno) | implicated via orthology, IEA based on bmm (Dme)
- polr1d: implicated via orthology, IEA based on rpac-19 (Cel)
- pomca: marker via orthology, IEA based on Pomc (Rno) | implicated via orthology, IEA based on POMC (Hsa), Pomc (Mmu), Pomc (Rno)
- pomcb: implicated via orthology, IEA based on POMC (Hsa), Pomc (Mmu), Pomc (Rno) | marker via orthology, IEA based on Pomc (Rno)
- pon1: marker via orthology, IEA based on Pon2 (Rno)
- pon2: marker via orthology, IEA based on Pon2 (Rno)
- pparaa: marker via orthology, IEA based on Ppara (Rno)
- pparab: marker via orthology, IEA based on Ppara (Rno)
- pparg (peroxisome proliferator-activated receptor gamma): implicated via orthology, IEA based on PPARG (Hsa) | marker via orthology, IEA based on Pparg (Rno)
- ppargc1a: marker via orthology, IEA based on Ppargc1a (Rno)
- ppargc1b (peroxisome proliferator-activated receptor gamma, coactivator 1 beta): implicated via orthology, IEA based on PPARGC1B (Hsa)
- prkaa1: implicated via orthology, IEA based on AMPKα (Dme)
- prkcba: marker via orthology, IEA based on Prkcb (Rno)
- prkcbb: marker via orthology, IEA based on Prkcb (Rno)
- prkcda: marker via orthology, IEA based on Prkcd (Rno)
- prkcdb: marker via orthology, IEA based on Prkcd (Rno)
- prkci: implicated via orthology, IEA based on Prkci (Mmu)
- prkg1a: marker via orthology, IEA based on Prkg1 (Rno)
- prl (prolactin): marker via orthology, IEA based on PRL (Hsa)
- prl2: marker via orthology, IEA based on PRL (Hsa)
- prlh: implicated via orthology, IEA based on Prlh (Mmu), Prlh (Rno)
- prlhr2a: implicated via orthology, IEA based on Prlhr (Rno)
- prlhr2b: implicated via orthology, IEA based on Prlhr (Rno)
- prox1a: implicated via orthology, IEA based on Prox1 (Mmu)
- ptgdsa: marker via orthology, IEA based on Lcn2 (Rno)
- ptgdsb.2: marker via orthology, IEA based on Lcn2 (Rno)
- ptprfa: marker via orthology, IEA based on PTPRF (Hsa), Ptprf (Rno)
- ptprfb: marker via orthology, IEA based on PTPRF (Hsa), Ptprf (Rno)
- ptprfl: marker via orthology, IEA based on PTPRF (Hsa)
- rab7a: implicated via orthology, IEA based on rab-7 (Cel)
- rab7b: implicated via orthology, IEA based on rab-7 (Cel)
- rb1: marker via orthology, IEA based on RB1 (Hsa)
- rbp4: marker via orthology, IEA based on RBP4 (Hsa), Rbp4 (Rno); IEA based on RBP4 (Hsa)
- rela: marker via orthology, IEA based on RELA (Hsa)
- ren: marker via orthology, IEA based on REN (Hsa)
- rhoaa: marker via orthology, IEA based on Rhoa (Rno)
- rhoab: marker via orthology, IEA based on Rhoa (Rno)
- rhoac: marker via orthology, IEA based on Rhoa (Rno)
- rhoca: marker via orthology, IEA based on Rhoa (Rno)
- rhocb: marker via orthology, IEA based on Rhoa (Rno)
- rps6kb1a: marker via orthology, IEA based on Rps6kb1 (Rno)
- rps6kb1b: marker via orthology, IEA based on Rps6kb1 (Rno)
- rspo1: marker via orthology, IEA based on Rspo1 (Rno)
- scp2a: implicated via orthology, IEA based on daf-22 (Cel)
- sdc3: implicated via orthology, IEA based on SDC3 (Hsa)
- sdk1a: implicated via orthology, IEA based on sdk (Dme)
- sdk1b: implicated via orthology, IEA based on sdk (Dme)
- sdk2a: implicated via orthology, IEA based on sdk (Dme)
- sdk2b: implicated via orthology, IEA based on sdk (Dme)
- sec16a: implicated via orthology, IEA based on Sec16 (Dme)
- sec16b: implicated via orthology, IEA based on Sec16 (Dme)
- sele: marker via orthology, IEA based on SELP (Hsa)
- selp: marker via orthology, IEA based on SELP (Hsa)
- serpina1: implicated via orthology, IEA based on Serpina12 (Rno)
- serpina1l: implicated via orthology, IEA based on Serpina12 (Rno)
- serpina7: implicated via orthology, IEA based on Serpina12 (Rno)
- serpinf1: implicated via orthology, IEA based on SERPINF1 (Hsa) | marker via orthology, IEA based on Serpinf1 (Rno)
- sftpba: marker via orthology, IEA based on Sftpb (Rno)
- si:cabz01093077.1 (si:cabz01093077.1): marker via orthology, IEA based on CCR3 (Hsa)
- si:ch211-186e20.7: implicated via orthology, IEA based on Serpina12 (Rno)
- si:ch211-225b11.4: implicated via orthology, IEA based on THADA (Dme)
- si:ch211-286b5.5 (si:ch211-286b5.5): implicated via orthology, IEA based on Gγ1 (Dme)
- si:ch73-208g10.1: marker via orthology, IEA based on Icam1 (Rno)
- si:dkey-220f10.4: implicated via orthology, IEA based on tub-1 (Cel)
- si:zfos-411a11.2: marker via orthology, IEA based on Cyp2b1 (Rno)
- sim1a: implicated via orthology, IEA based on SIM1 (Hsa), Sim1 (Mmu)
- sim1b: implicated via orthology, IEA based on SIM1 (Hsa), Sim1 (Mmu)
- sirt6: marker via orthology, IEA based on Sirt6 (Rno)
- slc10a1 (solute carrier family 10 member 1): marker via orthology, IEA based on Slc10a1 (Rno)
- slc15a1a: implicated via orthology, IEA based on pept-1 (Cel)
- slc15a1b: implicated via orthology, IEA based on pept-1 (Cel)
- slc15a2: implicated via orthology, IEA based on pept-1 (Cel)
- slc27a1a (solute carrier family 27 member 1a): marker via orthology, IEA based on Slc27a1 (Rno)
- slc27a1b: marker via orthology, IEA based on Slc27a1 (Rno)
- slc27a4: marker via orthology, IEA based on SLC27A4 (Hsa)
- slc2a1a: implicated via orthology, IEA based on SLC2A1 (Hsa)
- slc2a1b: implicated via orthology, IEA based on SLC2A1 (Hsa)
- slc6a14: implicated via orthology, IEA based on SLC6A14 (Hsa)
- slc6a3: implicated via orthology, IEA based on SLC6A3 (Hsa)
- slc9a3.1: marker via orthology, IEA based on Slc9a3 (Rno)
- slc9a3.2 (solute carrier family 9 member A3, tandem duplicate 2): marker via orthology, IEA based on Slc9a3 (Rno)
- snap25a: implicated via orthology, IEA based on Snap25 (Mmu)
- snap25b: implicated via orthology, IEA based on Snap25 (Mmu)
- sncaip (synuclein, alpha interacting protein): implicated via orthology, IEA based on SNCAIP (Hsa)
- socs1a: marker via orthology, IEA based on Socs1 (Rno)
- socs1b: marker via orthology, IEA based on Socs1 (Rno)
- socs3a: marker via orthology, IEA based on SOCS3 (Hsa), Socs3 (Rno) | implicated via orthology, IEA based on SOCS3 (Hsa)
- socs3b: marker via orthology, IEA based on SOCS3 (Hsa), Socs3 (Rno) | implicated via orthology, IEA based on SOCS3 (Hsa)
- srd5a1: marker via orthology, IEA based on Srd5a1 (Rno)
- srebf1: marker via orthology, IEA based on Srebf1 (Rno)
- srebf2: marker via orthology, IEA based on Srebf2 (Rno)
- stat1a: implicated via orthology, IEA based on Stat4 (Rno)
- stat3: implicated via orthology, IEA based on STAT3 (Hsa), Stat3 (Rno)
- stim1a: implicated via orthology, IEA based on Stim (Dme)
- stk11: marker via orthology, IEA based on Stk11 (Rno)
- stk3: implicated via orthology, IEA based on hpo (Dme)
- tbc1d5: implicated via orthology, IEA based on rbg-3 (Cel)
- tcf12: implicated via orthology, IEA based on hlh-2 (Cel)
- tcf3a: implicated via orthology, IEA based on hlh-2 (Cel)
- tcf3b: implicated via orthology, IEA based on hlh-2 (Cel)
- tcf7: implicated via orthology, IEA based on pop-1 (Cel)
- tcf7l1a: implicated via orthology, IEA based on pop-1 (Cel)
- tcf7l1b: implicated via orthology, IEA based on pop-1 (Cel)
- tfam: marker via orthology, IEA based on TFAM (Hsa), Tfam (Rno)
- tgfb1a: marker via orthology, IEA based on TGFB1 (Hsa), Tgfb1 (Rno); IEA based on TGFB1 (Hsa)
- tgfb1b: marker via orthology, IEA based on TGFB1 (Hsa)
- th: implicated via orthology, IEA based on TH (Hsa)
- thbd: marker via orthology, IEA based on THBD (Hsa)
- thbs1a (thrombospondin 1a): marker via orthology, IEA based on THBS1 (Hsa)
- thbs1b: marker via orthology, IEA based on THBS1 (Hsa)
- tlr4ba: implicated via orthology, IEA based on Tlr4 (Rno)
- tmem18: implicated via orthology, IEA based on Tmem18 (Dme); IEA based on TMEM18 (Hsa) | marker via orthology, IEA based on Tmem18 (Rno)
- tnfa: marker via orthology, IEA based on TNF (Hsa)
- tnfb: marker via orthology, IEA based on TNF (Hsa)
- tnfrsf1a: marker via orthology, IEA based on TNFRSF1A (Hsa)
- tsc1a: implicated via orthology, IEA based on Tsc1 (Rno)
- tub: implicated via orthology, IEA based on TUB (Hsa), Tub (Mmu), tub-1 (Cel)
- tulp1a: implicated via orthology, IEA based on tub-1 (Cel)
- tulp3: implicated via orthology, IEA based on tub-1 (Cel)
- tyk2: implicated via orthology, IEA based on Tyk2 (Mmu)
- ucp1: implicated via orthology, IEA based on UCP1 (Hsa)
- ucp2: implicated via orthology, IEA based on UCP2 (Hsa)
- ucp3: implicated via orthology, IEA based on UCP3 (Hsa)
- vhl: marker via orthology, IEA based on VHL (Hsa)
- vhll: marker via orthology, IEA based on VHL (Hsa)
- vwf: marker via orthology, IEA based on VWF (Hsa), Vwf (Rno)
- wars2: implicated via orthology, IEA based on prx-10 (Cel)
- wdtc1: implicated via orthology, IEA based on adp (Dme), adpr-1 (Cel)
- wnt1: implicated via orthology, IEA based on wg (Dme)
- wnt10b: implicated via orthology, IEA based on WNT10B (Hsa)
- zfhx3a: implicated via orthology, IEA based on zfh-2 (Cel)
- zfhx3b: implicated via orthology, IEA based on zfh-2 (Cel)
- zfhx4: implicated via orthology, IEA based on zfh-2 (Cel)
- zgc:100918 (zgc:100918): implicated via orthology, IEA based on rab-7 (Cel)
- zgc:113828: implicated via orthology, IEA based on Serpina12 (Rno)
- zgc:123305: implicated via orthology, IEA based on lpin-1 (Cel)
- zgc:153704: marker via orthology, IEA based on Lcn2 (Rno)
- zgc:174259: implicated via orthology, IEA based on Serpina12 (Rno)
- zgc:174260: implicated via orthology, IEA based on Serpina12 (Rno)
- zgc:194981: marker via orthology, IEA based on Cst3 (Rno)
- zgc:56622: marker via orthology, IEA based on AKR1C1 (Hsa), AKR1C2 (Hsa)
- zmp:0000001138: marker via orthology, IEA based on B2M (Hsa)

Further genes annotated to more specific terms (34):
acsm3, acss2, aqp7, atp2a2a, baxa, ccka, cckb, cep19, ctnnbl1, cyfip1, cyp7a1, cyp7a1b, dyrk1b, eif2s3, ela2l, fas, gbp, hdac8, hmgcra, hmgcrb, las1l, lpin1a, ndnl2, phf6, scarb1,
sirt3, slc2a9l2, snrpb, tp53inp1, trip12, vldlr, vps13a, vps13c, zgc:153993

Disease: obesity
An overnutrition that is characterized by excess body fat, traditionally defined as an elevated ratio of weight to height (specifically 30 kilograms per meter squared), has material basis in a multifactorial etiology related to excess nutrition intake, decreased caloric utilization, and genetic susceptibility, and possibly medications and certain disorders of metabolism, endocrine function, and mental illness.
Identifier: DOID:9970
Synonyms: obesity disorder
Parent terms: is a overnutrition; is a Overweight
Child terms with annotated genes: Borjeson-Forssman-Lehmann syndrome (1); early-onset obesity, adrenal insufficiency, and red hair (2); MEHMO syndrome (1); Wilson-Turner syndrome (2); Clark-Baraitser syndrome (1); Cohen syndrome (2); proprotein convertase 1/3 deficiency (1); morbid obesity (39); Prader-Willi syndrome (8); Abdominal Obesity (23)
